Gene list: protein localization to nuclear pore (GO:0090204)
Species: Drosophila melanogaster
Database: FlyEnrichr library GO Biological Process GeneRIF Predicted zscore
Set type: genes predicted for the term from their co-expression with genes already linked to it

Genes (75):
Acf, ADD1, asp, Bap170, bin3, Blm, BRWD3, Bub1, BubR1, Cap-D2, Capr, Cenp-C, Chd1, chif, cmet, cnk, Dcr-1, dom, dx, E(bx), east, elg1, enok, Ge-1, Girdin,
H, hang, Hira, hop, hyd, Ino80, jumu, mei-41, Mi-2, mld, msk, msl-1, msps, Mgtor, mu2, mud, mus101, nej, nito, Nup153, Nup154, Nup358, Nup98-96, osa, Pcl,
pds5, PolH, Polr2A, polybromo, POSH, Ranbp21, Rbf, rig, rin, rno, rod, Rok, Sas-4, Set8, Sfmbt, snama, Spc105R, srl, Su(z)12, Sym, Tlk, Top2, Uba1, woc, yem
